# troponin complex

Organism: Drosophila melanogaster
Source: Gene Ontology annotations
Aspect: cellular component
Evidence codes: IBA biological aspect of ancestor; IDA direct assay; IEA electronic annotation; NAS non-traceable author statement

A complex of accessory proteins (typically troponin T, troponin I and troponin C) found associated with actin in muscle thin filaments; involved in calcium regulation of muscle contraction.

Genes annotated directly (2):
- up (upheld): part of, IDA PMID:32024695; IEA; IBA
- wupA (wings up A): part of, NAS PMID:1899228; IEA; IBA

Identifier: GO:0005861
Parent terms: is a protein-containing complex; part of striated muscle thin filament
